# ZNF502 (zinc finger protein 502)

Organism: Homo sapiens
Source: ChEA3 tissue library, osteoblast
Content: genes co-expressed with the factor in samples of this tissue

Co-expressed genes (300):
ZFP28 ZNF582 ZNF300 ZFP3 RPL23P2 SIPA1L1 MDGA1 SAMD9L SERPINI1 NEO1 MYO6 PRDX1P1 ITGBL1 OCLM PAFAH1B1 ZNF10 CMKLR1 YY2 MYLK4 TSSK4 ZNF501 ANXA9 PCDHGA2 PREPL PTPN21
TMEM50A AC005077.14 OGA CD58 ZC3H12B NAB1 C22orf23 EMC2 FBXW11P1 PIGK SLC12A1 MMGT1 RIMKLB RAPH1 FKTN ZNF135 AC009120.3 PLEKHG4 CRYGS NAP1L3 AC069282.6 SAXO4 CDC50B IKZF5 TIGD7
ZNF540 RAB14 AHCYL2 CCPG1 KIAA0232 USP25 CCN2 ZNF664 ZNF449 MFAP5 CCDC39 BBS7 STK17A GHR C2orf66 ANKRD6 BMS1P3 EIF4E3 TTC9 GPR107 ZMAT1 SGMS2 TSTD2 KIAA1671 PPP3CB
RANBP9 AMACR IGLV5-52 THEM5 RALGAPB GLIS2 ZNF34 ATP11A SYPL1 PPIEL RABGEF1 GLT8D1 TRMT13 COPZ2 ZNF662 ADSS2 UBXN4 C11orf87 CTD-2623N2.3 HIVEP1 VPS36 COL8A2 PARVA ZMYND11 ATP6AP2
RP11-611L7.2 KCND3 LANCL1 PSAT1 JAM3 EXOG JAKMIP3 CFAP418 TFAMP1 TLCD4-RWDD3 RP11-295P9.13 IDS ARL6IP5 ARMCX2 FAM8A1 C21orf140 MBTPS2 BMPR2 ZNF404 SLC35A1 FBXO11 TEAD1 PCDHB15 RP11-141C7.2 DAG1
RP11-927P21.5 SLC35B3 RP11-96C23.11 RNF146 UBE2FP3 RP3-454G6.2 NOD1 RCAN2 IQSEC1 KIF28P CIART RP11-73B2.6 MBP MEGF9 PCDHGA7 FAM90A11 BMI1 ALDH3A2 MAN2A2 ERCC6 CALHM5 TOR1B WIPF2 AGL AMMECR1L
CRIPAK RP11-242D8.2 CNTNAP5 RP11-529F4.1 PFN1P4 CROT AUTS2 ZFP62 RP11-49C9.2 WASF2 GAS2 ZNF559 LRSAM1 GALNT1 PCDHB13 TIMP2 CTTNBP2NL SPIN3 PJVK AC009963.3 COL14A1 ZIC4 OSTCP1 ZNF565 SLC30A1
HEATR5A SLC23A2 ST6GALNAC2 ZNF189 RPS18P9 RP11-266K4.1 PFN1P6 SUCLA2 TMEM267 OTUD4 ABLIM1 SYT11 ZKSCAN8P1 HGSNAT RP11-242D8.3 TMX3 SLC36A1 RSPO2 ARR3 BTN2A3P FAM20B ELMO2 ANXA1 VN1R83P ZNF704
VCPKMT RP11-295K3.1 SMIM14 ECRG4 ZNF577 LRRC39 ADPRH USP26 RTN3 IFNAR1 ATF7 METTL4 FEZ1 ZNF454 COLGALT2 ABCA3 PLCE1 MTHFD1L ABHD13 HIGD1AP11 HMGB3P20 KRAS AKTIP RFX3 RP11-537E18.1
NAPEPLD HEG1 SNRNP48 UBA5 OR2C3 SLC44A2 DLX6 TMEM17 TMEM168 DLGAP4 RP11-1134I14.4 GMCL1 OLFML1 IGFBP5 TMEM87A RGPD6 MN1 GORAB ALDH1L2 UBTD2 SMYD2 ZNF300P1 SLC4A4 PCDHB14 CAMK1D
FOXJ2 TMEM254 FBXL17 IPO8 HSPB2 DSTNP1 TMEM74 ITFG1 LATS1 METTL14 FXYD1 RP11-110I1.5 RP4-756H11.5 AKAP11 LHFPL6 ZNF25 RP11-310H4.6 AC016577.1 C3orf22 TMED10 FRMD4B ZNF137P SLC9A5 ZNF592 SEC24B
CTD-2010I16.1 MAN2A1 CELF6 OVGP1 FLRT3 CHRD GOLGA6L5P MYSM1 ZNF334 ARMCX4 TMOD3 GNPDA2 FAM13B MINDY3 ZDHHC21 INHCAP AP3M1 AC008746.5 ZHX1 NAALADL2 RPL10P15 SACM1L PDIK1L ARFIP1 RWDD4
